Organism: Sus scrofa
Source: Gene Ontology annotations
Aspect: cellular component
Evidence codes: IBA biological aspect of ancestor; IEA electronic annotation

Genes annotated directly (2):
- CDIP1 (cell death inducing p53 target 1): is active in, IBA | located in, IEA
- A0A5G2QYT7: is active in, IBA

GO term: cytoplasmic side of late endosome membrane
The leaflet of the late endosome membrane that faces the cytoplasm, including any protein embedded in, attached to, or peripherally associated with it.
Identifier: GO:0098560
Synonyms: external leaflet of late endosome membrane; external side of late endosome membrane
Parent terms: is a cytoplasmic side of endosome membrane; part of late endosome membrane
